Organism: Sus scrofa
Source: Gene Ontology annotations
Aspect: biological process
Evidence codes: IBA biological aspect of ancestor; IEA electronic annotation; ISS sequence or structural similarity

Genes annotated directly (4):
- RAB34 (RAB34, member RAS oncogene family): involved in, ISS
- GSN (gelsolin): involved in, IEA; ISS
- MCIDAS (multiciliate differentiation and DNA synthesis associated cell cycle protein): involved in, ISS
- ARL3 (ADP ribosylation factor like GTPase 3): involved in, ISS

Genes annotated directly: involved in, IBA (42):
A0A286ZSU5 ABLIM1 ABLIM3 ATXN10 BBS2 BBS7 CCDC57 CDC14B CFAP161 CFAP70 CILK1 CPAP CPLANE1 DISC1 DNMBP DUSP23 EHD1 EHD2 EHD3 EHD4 ELMOD1 ELMOD3 FBXW8 HYLS1 I3LQX1
IFT46 IFT54 IFT80 IQUB KIF2A KIF2B KIF2C KIF3A MAK NME8 PIBF1 POC1A RFX2 RILP SEPTIN2 TTC39C WDR19

Genes annotated directly: involved in, IEA (67):
- ACADS (acyl-CoA dehydrogenase short chain)
- ADAMTS20 (ADAM metallopeptidase with thrombospondin type 1 motif 20)
- ADAMTS9 (ADAM metallopeptidase with thrombospondin type 1 motif 9)
- ALPK1 (alpha kinase 1)
- AVIL (advillin)
- BBS1 (Bardet-Biedl syndrome 1)
- BBS5 (Bardet-Biedl syndrome 5)
- CC2D2A (coiled-coil and C2 domain containing 2A)
- CCDC15 (coiled-coil domain containing 15)
- CCNO (cyclin O)
- CEP19 (centrosomal protein 19)
- CEP290 (centrosomal protein 290)
- CFAP20 (cilia and flagella associated protein 20)
- CFAP221 (cilia and flagella associated protein 221)
- CFAP298 (cilia and flagella associated protein 298)
- CFAP53 (cilia and flagella associated protein 53)
- CFAP58 (cilia and flagella associated protein 58)
- DNAAF1
- DRC2 (dynein regulatory complex subunit 2)
- DYNC2I2 (dynein 2 intermediate chain 2)
- DYNLT2B (dynein light chain Tctex-type 2B)
- FAM161A (FAM161 centrosomal protein A)
- FHDC1 (FH2 domain containing 1)
- FOXJ1 (forkhead box J1)
- HOATZ (HOATZ cilia and flagella associated protein)
- IFT122 (intraflagellar transport 122)
- IFT140 (intraflagellar transport 140)
- IFT172 (intraflagellar transport 172)
- IFT43 (intraflagellar transport 43)
- IFT56 (intraflagellar transport 56)
- IFT74 (intraflagellar transport 74)
- IFT81 (intraflagellar transport 81)
- KCTD10 (potassium channel tetramerization domain containing 10)
- KIF24 (kinesin family member 24)
- KIF27 (kinesin family member 27)
- LOC110258506
- LRRC45 (leucine rich repeat containing 45)
- MICALL1 (MICAL like 1)
- NDUFAF2
- NEK1 (NIMA related kinase 1)
- NME7 (NME/NM23 family member 7)
- NPHP3 (nephrocystin 3)
- NUDCD3 (NudC domain containing 3)
- OCRL (OCRL inositol polyphosphate-5-phosphatase)
- PCM1 (pericentriolar material 1)
- PLA2G3 (phospholipase A2 group III)
- PLK4 (polo like kinase 4)
- PRICKLE1 (prickle planar cell polarity protein 1)
- PTPN23 (protein tyrosine phosphatase non-receptor type 23)
- RAB17 (RAB17, member RAS oncogene family)
- RAB23 (RAB23, member RAS oncogene family)
- RFX3 (regulatory factor X3)
- RSPH4A (radial spoke head component 4A)
- RSPH6A (radial spoke head 6 homolog A)
- SNAP29 (synaptosome associated protein 29)
- SPAG16 (sperm associated antigen 16)
- SSX2IP (SSX family member 2 interacting protein)
- STK36 (serine/threonine kinase 36)
- TMEM107 (transmembrane protein 107)
- TMEM17 (transmembrane protein 17)
- TMEM216 (transmembrane protein 216)
- TMEM67 (transmembrane protein 67)
- TTC8 (tetratricopeptide repeat domain 8)
- UBXN10 (UBX domain protein 10)
- USP9X (ubiquitin specific peptidase 9 X-linked)
- WDR11 (WD repeat domain 11)
- WDR90 (WD repeat domain 90)

Genes annotated directly: involved in, IBA; IEA (46):
- DCDC2 (doublecortin domain containing 2)
- FAM149B1 (family with sequence similarity 149 member B1)
- CEP83 (centrosomal protein 83)
- TCTN1 (tectonic family member 1)
- ARL6 (ADP ribosylation factor like GTPase 6)
- IFT52 (intraflagellar transport 52)
- KIF3C (kinesin family member 3C)
- CEP20 (centrosomal protein 20)
- IFT38 (intraflagellar transport 38)
- B9D2 (B9 domain containing 2)
- CCDC66 (coiled-coil domain containing 66)
- CEP164 (centrosomal protein 164)
- TEKT3 (tektin 3)
- DYNC2I1 (dynein 2 intermediate chain 1)
- CEP41 (centrosomal protein 41)
- CEP126 (centrosomal protein 126)
- CFAP54 (cilia and flagella associated protein 54)
- B9D1 (B9 domain containing 1)
- TBC1D31 (TBC1 domain family member 31)
- POC1B (POC1 centriolar protein B)
- TMEM231 (transmembrane protein 231)
- KIAA0586 (KIAA0586)
- C2CD3 (C2 domain containing 3 centriole elongation regulator)
- KIF3B (kinesin family member 3B)
- TMEM138 (transmembrane protein 138)
- CEP162 (centrosomal protein 162)
- ASAP1 (ArfGAP with SH3 domain, ankyrin repeat and PH domain 1)
- BBS9 (Bardet-Biedl syndrome 9)
- TXNDC15 (thioredoxin domain containing 15)
- SCLT1 (sodium channel and clathrin linker 1)
- TMEM237 (transmembrane protein 237)
- SNX10 (sorting nexin 10)
- TCTN2 (tectonic family member 2)
- TCTN3 (tectonic family member 3)
- MKS1 (MKS transition zone complex subunit 1)
- DZIP1L (DAZ interacting zinc finger protein 1 like)
- CCDC28B (coiled-coil domain containing 28B)
- TEKT4 (tektin 4)
- RAB8A (RAB8A, member RAS oncogene family)
- TEKT1 (tektin 1)
- TEKT2 (tektin 2)
- IFT20 (intraflagellar transport 20)
- TEKT5 (tektin 5)
- CFAP263 (cilia and flagella associated protein 263)
- DZIP1 (DAZ interacting zinc finger protein 1)
- CEP250 (centrosomal protein 250)

Genes annotated directly: involved in, IEA; IBA (12):
- ARMC9 (armadillo repeat containing 9)
- BBIP1 (BBSome interacting protein 1)
- CEP70 (centrosomal protein 70)
- CEP89 (centrosomal protein 89)
- CIBAR2 (CBY1 interacting BAR domain containing 2)
- FBF1 (Fas binding factor 1)
- INTU (inturned planar cell polarity protein)
- IQCB1 (IQ motif containing B1)
- MKKS (MKKS centrosomal shuttling protein)
- PTPDC1 (protein tyrosine phosphatase domain containing 1)
- TRAPPC14 (trafficking protein particle complex subunit 14)
- WDR35 (WD repeat domain 35)

Further genes annotated to more specific terms (90):
- DRC7 (dynein regulatory complex subunit 7)
- DNAH7 (dynein axonemal heavy chain 7)
- ARMC12 (armadillo repeat containing 12)
- LRRC61 (leucine rich repeat containing 61)
- CFAP97D1 (CFAP97 domain containing 1)
- DCTN1 (dynactin subunit 1)
- DNAAF3
- DCLK2 (doublecortin like kinase 2)
- DNAH3 (dynein axonemal heavy chain 3)
- CFAP65 (cilia and flagella associated protein 65)
- JHY (junctional cadherin complex regulator)
- PIERCE1 (piercer of microtubule wall 1)
- MNS1 (meiosis specific nuclear structural 1)
- GK2 (glycerol kinase 2)
- ARL13A (ADP ribosylation factor like GTPase 13A)
- DNALI1 (dynein axonemal light intermediate chain 1)
- CFAP206 (cilia and flagella associated protein 206)
- IFT88 (intraflagellar transport 88)
- CCDC40 (coiled-coil domain 40 molecular ruler complex subunit)
- NPHP1 (nephrocystin 1)
- CCDC39 (coiled-coil domain 39 molecular ruler complex subunit)
- FUZ (fuzzy planar cell polarity protein)
- DRC4 (dynein regulatory complex subunit 4)
- CCDC181 (coiled-coil domain containing 181)
- ZMYND12 (zinc finger MYND-type containing 12)
- SPACA9 (sperm acrosome associated 9)
- TTLL1 (TTL family tubulin polyglutamylase complex subunit L1)
- TPGS1 (tubulin polyglutamylase complex subunit 1)
- DNAAF6
- CEP131 (centrosomal protein 131)
- DNAI3 (dynein axonemal intermediate chain 3)
- ZMYND10 (zinc finger MYND-type containing 10)
- RSPH9 (radial spoke head component 9)
- DNAH2 (dynein axonemal heavy chain 2)
- CFAP44 (cilia and flagella associated protein 44)
- WDR44 (WD repeat domain 44)
- DNAI2 (dynein axonemal intermediate chain 2)
- LRRC23 (leucine rich repeat containing 23)
- DYNC2LI1 (dynein cytoplasmic 2 light intermediate chain 1)
- DNAAF5
- KCNF1 (potassium voltage-gated channel modifier subfamily F member 1)
- DNAAF2
- ODAD3 (outer dynein arm docking complex subunit 3)
- LRGUK (leucine rich repeats and guanylate kinase domain containing)
- DCX (doublecortin)
- DRC1 (dynein regulatory complex subunit 1)
- CPLANE2 (ciliogenesis and planar polarity effector complex subunit 2)
- ODAD4 (outer dynein arm docking complex subunit 4)
- RP1
- CSNK1D (casein kinase 1 delta)
- MEIG1 (meiosis/spermiogenesis associated 1)
- CCDC146 (coiled-coil domain containing 146)
- SPEF2 (sperm flagellar and cilia associated 2)
- SPAG17 (sperm associated antigen 17)
- VDAC3 (voltage dependent anion channel 3)
- DAW1
- CFAP157 (cilia and flagella associated protein 157)
- DNAAF19
- DNAH12 (dynein axonemal heavy chain 12)
- TTLL8 (tubulin tyrosine ligase like 8)
- KCNJ10 (potassium inwardly rectifying channel subfamily J member 10)
- CFAP61 (cilia and flagella associated protein 61)
- CCDC13 (coiled-coil domain containing 13)
- CFAP91 (cilia and flagella associated protein 91)
- DNAJB13 (DnaJ heat shock protein family (Hsp40) member B13)
- RPGRIP1L (RPGRIP1 like)
- KCNQ1 (potassium voltage-gated channel subfamily Q member 1)
- TBC1D21 (TBC1 domain family member 21)
- CFAP43 (cilia and flagella associated protein 43)
- DNAH17 (dynein axonemal heavy chain 17)
- DNAI1 (dynein axonemal intermediate chain 1)
- DNAAF11
- DNAI4 (dynein axonemal intermediate chain 4)
- TTLL3 (tubulin tyrosine ligase like 3)
- GORAB (golgin, RAB6 interacting)
- DNAH1 (dynein axonemal heavy chain 1)
- RPGRIP1 (RPGR interacting protein 1)
- ODAD2 (outer dynein arm docking complex subunit 2)
- TTLL5 (tubulin tyrosine ligase like 5)
- LRRC46 (leucine rich repeat containing 46)
- CFAP46 (cilia and flagella associated protein 46)
- ODAD1 (outer dynein arm docking complex subunit 1)
- PIERCE2 (piercer of microtubule wall 2)
- DRC9 (dynein regulatory complex subunit 9)
- BBS10 (Bardet-Biedl syndrome 10)
- BBOF1 (basal body orientation factor 1)
- IFT57 (intraflagellar transport 57)
- PFN4 (profilin family member 4)
- DNAAF4
- ENKD1 (enkurin domain containing 1)

GO term: cilium assembly
The assembly of a cilium, a specialized eukaryotic organelle that consists of a filiform extrusion of the cell surface. Each cilium is bounded by an extrusion of the cytoplasmic membrane, and contains a regular longitudinal array of microtubules, anchored basally in a centriole.
Identifier: GO:0060271
Synonyms: ciliogenesis; cilium formation; microtubule-based flagellum assembly
Parent terms: is a cilium organization; is a organelle assembly; is a plasma membrane bounded cell projection assembly
Child terms with annotated genes: axoneme assembly (76); intraciliary transport involved in cilium assembly (7); motile cilium assembly (46); cytosolic ciliogenesis (4); trans-Golgi to periciliary membrane compartment transport (1); ciliary transition zone assembly (2); non-motile cilium assembly (30)
